Compound: Cangrelor tetrasodium
Species: Homo sapiens
Database: DSigDB
Evidence: text mining of abstracts

Genes named with it (8):
- F9 (coagulation factor IX): PMID 23184484, 22562594, 24145081, 20111983, 21572750, 22528328
- MMEL1 (membrane metalloendopeptidase like 1): PMID 19779037, 20431845, 24145081, 22866894, 21624644, 22022533
- P2RY2 (purinergic receptor P2Y2): PMID 21332705, 20873965, 23625478, 21106949, 24336016
- PLA2G15 (phospholipase A2 group XV): PMID 21511430, 22918731, 24220294, 20111983, 24336016, 20630450
- SERPINA5 (serpin family A member 5): PMID 24071381, 24285121, 21884029, 21511430, 20570595
- TFRC (transferrin receptor): PMID 21075402, 20798382, 20798382, 22149366, 20570595, 21591981
- VASP (vasodilator stimulated phosphoprotein): PMID 23184484, 24630878, 24656538, 20085435, 21532533, 21591981
- WDTC1 (WD and tetratricopeptide repeats 1): PMID 21332705, 23054651, 24138516, 21572491, 21075402, 22528678
